Set: r9 part of nucleus gracilis
Species: Mus musculus
Database: Enrichr library Allen Brain Atlas
Set type: genes expressed above or below the brain average in a brain structure
Resource: http://www.brain-map.org/

Up-regulated or higher (301):
Nfatc2ip, Ankrd6, Dbh, Il12rb1, Myot, Bmpr1b, Aoc2, Dcaf4, Lhx1, Astl, Tbx6, Aida, Cenpp, Il15ra, ZNF773, Bcan, Mad1l1, AW554918, Tulp3, Itga11, Grem2, Abcc4, Txnrd3, Eif4ebp3, Zfx,
Slc13a2, A4galt, Cd80, Samhd1, Cop1, Zfp593, Vps13c, Psen1, Atp1b4, Man1b1, Ubxn7, Slc5a7, Rasgrp3, Gnai3, Paox, Slit2, Trappc5, Zc3h6, Aldh1a2, Bmp2, Tnfsf8, Papss2, Vit, Nos2, Mdc1,
Lyz1, Tmem43, Cpt1a, Xirp1, A2m, Plin2, Nlrc4, Commd8, Klhl25, C1galt1c1, Col8a1, Erap1, Gns, Ido1, Abcc9, Vat1, Gimap4, Pilra, Zfp516, Cst11, Mrgpre, Krt17, Slc7a11, Ptov1, Hoxa3,
Ccl17, Lrrc8e, Zfp503, Itgb1, Abcc8, Nmu, Knl1, ZNF91, Prpf3, Fzd4, Gpr19, Cep170, Lrrc34, Id3, Spen, Arid5b, Wnt5b, Prdm14, Rhcg, Cngb3, Celsr1, Dbi, Pirt, Hoxb2, Prex2,
Zfhx4, Efna5, Zfp846, Cldn7, Slco1c1, Agpat2, Fgfr3, Rem1, Bcam, Zmym4, Ddc, Ndufaf1, Uxt, Slc4a4, Klhl34, F2rl2, Dsc2, Chrnb1, Map2k2, Inmt, Cspp1, Spg11, Kl, Nucb1, Hoxc4,
Nsdhl, Myh7, Fzd10, Kcna5, Catsper1, Nfkb1, Kif26a, Gdf15, Pkd1l1, C19ORF44, Klhl14, Parn, Krt28, Mier3, Oat, Tacr3, Lhfpl2, KIAA1715, Rhbdf1, Ebf2, Ptbp2, Acsl1, Stk17b, Zc3h12c, Tex11,
Tmem35a, Akr1b1, Leprot, Dntt, Nsun6, Arhgef16, TAZ, Tagln2, Neurl3, Lcn6, Txn1, Tspan31, Dtna, Caprin2, Fcgrt, Fkbp10, Chat, Mettl27, C19ORF10, Lrch2, Mapk3, Bpifb2, Lss, Npffr2, C1ORF86,
Sec61b, Etnk2, Aif1, Ap3s2, Npff, Troap, Ift54, Mvk, Kif3a, C4ORF26, ZNF251, Trpv1, Myo7a, Mgat4a, Marchf7, Slc18a3, Loxl2, Ccdc15, P2ry14, Kcnj8, Gfra3, Hoxa4, Pde3b, Wif1, Nudt11,
Catsper3, Zfp786, Cdc14b, Emd, Ubap2, Lax1, Elf4, Fhit, Senp7, Ahctf1, Als2, Coro2a, Pik3r5, C1ORF53, Spcs2, Pag1, Gpr101, Prokr2, Micos10, Txnl4b, Lrrc19, Izumo1r, Tshb, Cep68, Etv3,
Prdx6, Gemin5, Zfp750, Dao, Clec1a, Stx2, Arl5b, Slc39a11, Skp2, Gab2, Ninj1, Apoe, Fn1, Rgs5, Lmo2, Pgpep1l, Hoxa2, Lfng, Cdh15, Pgf, Mlc1, Mmut, Lims1, Lrrc63, Nynrin,
Ptx4, Cldn9, Cp, Slc22a6, Cd3e, Tgif2lx1, Gabrr2, Bivm, Rbms3, Klkb1, Bmx, Gal, Ptger1, Npr3, Nup210, Elp3, Kcnj14, Mfsd1, Tssc4, Scgn, Hoxb4, Insrr, Pacsin3, Apoa1, Lrriq4,
Mip, Kirrel2, Gata2, Bbx, Xkr5, Cst5, Slc39a12, Cntfr, Fbxo36, Ebf1, Kbtbd2, Mgam, Efemp1, Mmaa, Slc22a13, Adgrf1, Tmtc4, Col4a3, Fut4, Wt1, Asb2, Alx1, Yif1a, Lrp1b, Igfbp3,
Ift46

Down-regulated or lower (300):
Mettl25b, Lmbr1, Tagap, Fam110a, Pank1, Sgce, Isca1, Stag2, Upb1, Plekhf1, Kbtbd4, Zfp46, C1ORF54, Rnf180, Tm9sf1, Rexo2, Tas1r3, N4bp2l2, Zfp28, Ftsj1, C9ORF152, Mlycd, Nanp, Hgfac, Cbx2,
Ctsa, Zfand6, Mtmr2, Brox, Mrpl12, Morc1, Comt, Rab24, C11ORF24, Srrt, Acss1, Sav1, Or5a1, Mccc2, Zswim1, Fcna, Msx2, Cd86, Hook2, Nop16, Hexd, Gtf3a, Ido2, Ptges2, Cdhr5,
Nle1, Dmrt1, Or2t1, Diaph3, Anxa10, Emp3, Med27, Azgp1, Dpagt1, Rnase12, Rhebl1, Sirt3, Calml4, Fkbp3, Zfp473, Lipk, Olah, Ifit1bl2, Washc3, Rrs1, Heatr6, Fabp3, Pex3, Fbxo32, Rgmb,
Asb12, Mfap2, Slc15a2, Upp2, Pcdhb3, Glb1l2, Sack1g, Ikbip, Srpk3, Sdhc, Tdrd3, Poglut2, Hbs1l, Esrp2, Zfp143, C19ORF70, Ldhc, Rps6ka6, Ercc3, Gpr34, Eif2ak1, Nlrp6, Pter, Slc45a2, Gramd1a,
Tor1b, Tmem168, Edaradd, Aadat, Tmem161b, Slc35f4, Aup1, Atpaf1, Epx, Ube2h, Thoc3, C15ORF43, Lmbrd1, Spp2, Isg20, Dnaaf5, Paqr3, Nxt1, SERPINB4, Zdhhc12, Wdr37, Fcrl1, Fgf3, Pla2g1b, Cr2,
Kif3b, Idnk, Meltf, Mpg, Stmn4, Dgkk, Cdc42ep2, Aebp2, Nox4, Gtf2h1, Ccnb1, Polr2h, Appbp2, Mmp12, Nrap, C1qtnf2, Lrrc40, Narf, Lenep, Acoxl, Fam167b, Zfp410, Gypc, Megf6, Luc7l,
Fblim1, Ctse, Acp2, Anxa13, Eif3b, Vti1b, Lyg2, Sult1b1, Tmem200a, Bloc1s3, Cort, Cxcl17, Nxnl1, Yipf5, Serpina6, Myo15a, Tubg2, Tmem116, Ltv1, Mbl2, Nol11, Plcl2, Mrpl51, Erlin1, Vps37c,
Mpo, Psmc3ip, Pole3, Fam20b, Vmo1, ZNF14, Pafah1b2, C12ORF10, Uhrf1, Usp37, Cgrrf1, Zfp518b, Gal3st1, Mkrn1, Mtif2, Emcn, Mtx1, Nck2, Or1b1, Wdr62, Zscan20, Fank1, Dars2, Evi2b, Il18,
Bnip2, Nup42, Dap3, Cnot10, Aldh3a2, Bhlha15, Fgb, Ambn, Gin1, Wee2, Gast, Adat1, Mrps16, Wdr26, Accs, Siglecl1, Svbp, C10ORF32, Rnft1, Med22, Pdzd8, Il4, Il36b, Hemgn, CYP3A5,
B3gnt3, Areg, Alg3, Pdc, Pole2, Zswim5, Cog2, Mcoln2, Gpr156, Ss18l2, Scly, Snrnp70, Elp2, Rpap2, Agxt, C9ORF78, Polr1g, Mrps31, Litaf, Hsd17b4, C16ORF70, Tgm4, Tada2a, Sirpb1a, Mef2d,
Ltb4r1, Tex13a, Zfp692, Banp, Dnajb11, Cdca7, Pgm5, Med13l, Zcchc9, Dtx2, Atp6v0d1, Krit1, C14ORF105, Dennd1c, Lpp, Tox3, ZNF169, Yipf4, Txnrd2, Cwc27, Sqor, Commd3, Nudc, Pcdhb15, Slc25a45,
Zbtb8a, Spred1, Dnajc21, Stim1, Prpf19, Shroom1, C17ORF58, Nat8l, Epha5, Gnl3, Rbm11, Reep3, Tpk1, Fam47c, C9ORF135, Cenpm, Clip1, Lyrm2, Aamp, Senp1, Muc20, Myoz1, Gbp7, Pcdh10, Myl6b
